Organism: Homo sapiens
Source: Harmonizome dataset Roadmap Epigenomics Histone Modification Site Profiles (part 1 of 2)
Set type: histone modification site profile
Association: gene-histone modification site profile associations by modification of histone near gene in cell or tissue
Measurement: histone DNA-binding by ChIP-seq

Genes (4359):
TTK, USP35, PALM2AKAP2, HMGN4, CAPN13, ABCG4, H4C1, SLC25A15, ZNF77, ARG2, NLN, HES4, ARHGAP42, TOLLIP, RAB3C, TP53I13, WDR19, SNORD1C, PRORP, EIF2B1, BCKDHB, GRIN3A, PITPNC1, TECR, MIER1,
NUDT1, LOC642846, PACS2, AMOTL1, NAIF1, IMMP2L, SPATA33, MPV17L2, RAB15, CDC42BPG, APOL6, MTMR12, TMEM94, FLYWCH2, HECTD4, BICD1, TRIM14, SLC10A3, MCM4, SF3B6, MAP1LC3C, RPL9, TVP23C-CDRT4, DCTN6, STK32C,
C5orf22, CCNP, HSPA4, EGF, ATP8B2, RARG, WDR4, TSACC, AP1M2, TRPC3, TYRO3, STRA13, SYP, CAD, MYRF, XAB2, UACA, ZNF576, LOC100505666, AGBL4, ARHGAP33, ZNF462, MAF1, LOC100287944, TMA16,
TADA3, FAM90A1, REEP3, SWAP70, SCARB2, ARL2, RSPH1, WDFY4, RPL23AP7, EPHA6, JPT2, PAXBP1-AS1, QPCTL, ABRAXAS1, NFS1, GBP4, PSMD3, BBLN, EFCAB12, MOCOS, CCDC13, METTL25, UCHL5, CFAP44, IFT88,
BDNF-AS, SLC2A4, ZFYVE9, GRK4, POLR2I, HELZ, PALB2, VPS37D, ZDHHC14, AIMP1, LOC100128531, IFT22, MITF, EXO1, RTN2, ZNF148, UAP1L1, ZNF491, CCL8, RAB40B, UPF3B, CAMLG, TMEM106B, PPAN-P2RY11, CSTF2,
NUP210, VASH1, SNRNP25, SPATA31H1, SLC7A1, EDIL3, CA7, ARMCX2, DYNC2LI1, RTRAF, SLC35B1, CIZ1, MYCBPAP, SLC1A2, EIF6, CPNE2, TEKT1, SF3B2, ZNF24, TMEM256-PLSCR3, TRHDE, MPI, ZNF169, ABHD14A, ZPBP,
SLC35E1, SAMD9L, TMEM120B, EEF1AKMT3, PFKM, DRAM2, SHPK, BMPR1B, EDNRA, SRPK2, FAF1, HDAC6, MAP4K1, IL12RB1, MYO1B, PAAF1, OXNAD1, STRIP2, XPO4, CYB5R2, FGF13, PTDSS2, DLG5, PEG10, ST3GAL1,
LOC401463, CATSPERE, MRNIP, BMS1, SNAP29, DBF4, ZNF584, FCHO1, INIP, HEY2, PTK2, AP3B1, FCHSD2, TYW2, PTGDR, IL5RA, LAD1, CASC15, PDZD11, NPHP4, ZNF639, PGAP2, KREMEN1, DNAJC3, TMEM50A,
ST3GAL3, AFG3L1P, ADAM22, FBXO45, SEPTIN8, PDE1C, KIF20A, RSAD2, PLOD3, CRTC1, RAB4B, DCHS2, CCDC81, POLR3B, TUBGCP4, LINC00467, ZMYM1, TAB2, P3H4, CITED4, AP4M1, AMIGO1, PACRG, POLD1, IPPK,
PDCD2, GRM8, FRRS1, ATG14, TXNDC16, RAB5C, FGF18, CSPG4, IFT70B, ZMYND19, SEC14L5, SUGT1P3, XKRX, SKIC8, CIMIP2C, TMEM147, ROMO1, SKIC3, WSCD2, ASB16-AS1, ZNF480, SLC17A5, CTNND2, SUCLG2, ARFGEF1,
INGX, TRMT2B, KDELR3, SSBP1, LRWD1, TLR6, B3GALNT1, LOC283194, GOSR1, TCOF1, TMEM59, PDHA1, ASB1, SLC25A6, LNX2, POLR2K, AK5, DHX57, ATRX, SH2B1, EFTUD2, CWF19L2, POFUT2, RHOT2, TRAM1L1,
RBBP4, ACP6, UQCR10, ABHD5, PDK1, RBM34, STRADA, BCS1L, FAM86EP, MCM3AP, SLC16A13, UBR4, FOXRED1, MEAF6, WDR20, ARSD, FAM76A, SCAMP1, SUOX, ZNF564, BRK1, SEL1L, NDUFA2, CDC20, MIR194-2,
HSD17B7, RNF128, NUP133, AURKAIP1, ZNF334, NCOR1, DONSON, ZNF76, RPPH1, ST7-AS1, SLC27A4, FBXO38, PAQR4, NHSL2, CIMAP3, MIR596, PMS2, TIMM44, SUGP1, GSTA4, EPOP, TCTN1, FKBP15, CFAP299, CYB561A3,
FN3KRP, COPE, PSMA3-AS1, P2RY2, GHITM, PTDSS1, ATG2A, OCRL, PPIC, PSENEN, RIMOC1, CYB5B, CGNL1, RNF139, BAIAP2L2, CLHC1, GPRASP3, C2orf76, DPM1, SCAND3, LRRC1, KIF6, YOD1, NQO2, NODAL,
NKAPD1, ELOF1, ZNF689, PORCN, ZBTB2, ZNF442, NUP160, MBOAT7, FAAP100, COL27A1, SRPRA, FGF12, ZBTB8B, SRSF11, TBXA2R, SUPT16H, ABHD18, MRPS16, SLC25A1, H4C3, SLC8A1, SH3BGR, KLF12, OXLD1, NALCN,
DDX11L2, SLC9B1, DNAJC24, EEF1D, DDC, MYL6B, CEP131, FBXO17, CERCAM, TLL2, TOM1L2, WDR6, RPS28, PIM2, TTC28, CCDC39, KCNQ4, WBP2NL, MCMDC2, MIR3665, MARCHF6, NEU3, NT5C1A, RAB27A, PRDX4,
EFNA5, LPAR5, SUGP2, MIR3178, SCN9A, AKAP10, ALKBH1, ESRP1, PRPF4, AP5M1, LHPP, SGSM1, CRYAB, MBTPS2, APH1B, LMTK3, APOBEC3F, TRAPPC5, TGIF2-RAB5IF, ZSCAN25, FREM3, EEF1E1-BLOC1S5, TSFM, ZBTB45, GAS5,
DPY19L3, ATP5MC2, PIP5K1A, ZNF727, GUSBP1, MX1, PNPLA4, CEP295, EIF2B2, PPP6R2, SQSTM1, EIF1AD, BUB1, PDRG1, FKBP8, CCDC3, EHMT1, UXT, NINL, TMEM79, ANKRD26, B3GNT7, MSRA, EEF1AKMT1, RBM20,
RCOR2, CCDC184, TMSB4X, TLK2, BSN, ACVR1, IGSF1, TTF1, ODR4, KCNH8, SELL, MCTP1, CLVS2, FAM86C2P, TAF2, CLTCL1, NDUFV3, SHFL, POLA1, KGD4, RIC8B, CHCHD6, SLPI, RSL1D1, TADA2B,
STPG1, AS3MT, TTLL6, SRM, SNX27, SETD6, OMD, BOLA1, SANBR, AARS2, METTL27, RPRML, PEMT, SYPL2, CLBA1, FUBP3, CFAP206, PHOSPHO2-KLHL23, NRGN, SPOCK2, ENTPD3, LINC00685, ZNF396, ZNF213, NME5,
ZIC1, PIH1D2, KBTBD6, GUCY1A2, DACH2, CR1L, TTLL5, ZNF223, ISY1, XPOT, DLGAP5, CLP1, PBRM1, PIK3R2, GPR162, TRPC4, ZNF7, HOMER3, RMND5B, CLDN23, CA14, R3HDM1, RDH11, C22orf23, ETFDH,
COX19, SMIM13, GALNT3, TACO1, GXYLT1, VPS45, KIAA1755, CNPPD1, ANG, ZNF554, ABHD14B, CMTM4, NFATC1, PCK2, RAP2A, ZNF385B, ATP5MG, ALG3, MTAP, STAR, WBP2, PTOV1, LRP2, SYT12, FKBP10,
DHDH, PGPEP1, FAM124A, MAP6D1, TRIM59, EEF2, NPAT, GMPPB, RAMAC, TMEM183A, PARG, MINDY4, LARS2, LOC729506, LTBP2, AK1, DYM, ZBTB40, VPS4A, TWSG1, HCAR1, DHRS4, PPM1G, CIMIP6, NSUN5,
RNGTT, ZNF512B, NBR2, SLC39A9, FAM204A, PCGF3, CDNF, LPIN1, VTI1A, CCDC38, TMCO4, VMAC, BBIP1, C8orf48, CR2, SLC39A3, CDC42BPB, TMUB2, SAYSD1, HR, UBAP2, MUTYH, PMF1, MFAP3L, ALG10,
GBGT1, CYRIB, SNX6, SHBG, ZNF630, CYB561D2, PSMD10, COX7A2, MX2, DCTPP1, SBDSP1, ATP8B3, SKA3, GPC3, ZNF239, SRSF12, DEPDC1B, DYNLRB2, FAM78B, CHERP, VTRNA1-1, R3HCC1L, DPY30, MIGA1, NIPSNAP3B,
ARHGEF10L, MMGT1, MIR2277, MZT2A, MIR718, SHARPIN, NDUFB11, TIMM23, FAM161B, NEDD4, MIR933, UBE2M, CCT6A2P, DDO, KBTBD4, MRPS30, IL12A, CYFIP1, CFAP144, TARS3, ADGRL1, CHAC1, POM121C, IFT54, LINC00235,
ZNF70, POLR1H, DOK4, GPC2, DOLK, CAAP1, TPGS1, OSGEPL1, ZHX2, RPL35A, HIRIP3, NXF1, GAD1, C7orf57, ANKRD29, BORCS8, THUMPD2, MIR1915HG, CFAP52, PARP9, FRMD4A, SACK1H, SPATA20, TTC21A, SPRYD7,
ARV1, SBDS, SMAD4, NME6, CDK7, HERC3, ABHD17B, ANGPTL7, ZNF835, TOP6BL, POM121, NEURL3, GPX4, OSM, LCORL, DUSP23, ODC1, CCNJL, KCTD13, ZNF833P, ACAT2, TMX2, NDUFAB1, AP3B2, LIMK1,
ZSCAN16, BRIP1, ZNF160, DYNLT5, RAD51, NSA2, FHOD1, TRAF7, ATF5, DOCK8-AS1, RIMKLA, ST6GALNAC5, GPATCH4, ZNF815P, SRBD1, CTNNBIP1, THAP6, SLC33A2, PKMYT1, TRAPPC3, HCLS1, DENND4A, ELP1, NUMA1, KLHL27,
AZIN1, SUGT1P1, PPTC7, CYB5R1, NDUFAF4, GUSBP5, OSR1, PAPSS1, TMEM220, ZNF726, COA6, H3C11, GTF2F2, CBX2, ACOX2, WBP11, FBXO2, PIGA, NT5C3B, ELP2, MYCBP, MAP3K9, SPCS1, TAF5, CPT1C,
WAC, DNAJA2, ATP6V1H, CLPTM1L, COMMD4, RBSN, RELN, GPS1, PLXDC2, SYT17, CCDC141, SPATA4, ZNF616, MORN5, POLR1B, PAPOLB, WDR93, VAMP4, LOC220729, SLC6A15, GTPBP4, CEP350, HDAC10, USP54, GNAS-AS1,
MRPS2, ZNF468, ALKBH4, NAA80, SPAG5-AS1, SUPT4H1, SCPEP1, RPS6KA6, BSCL2, CNOT10, SPNS1, FOXP2, CDC123, MRPL21, KCNT2, LINS1, WDR35, GAA, RIC8A, THAP7, VPS11, ZNF79, LDAH, NOC3L, PPFIA2,
PACS1, GIT1, MCRS1, BTN3A2, CBL, RPL26L1, ALAD, SMPD2, ERAL1, CYB5D1, THAP12, ATM, TPX2, RNF32-DT, POPDC1, DTNBP1, TIMM21, ENTPD5, KIAA0513, ARMC6, TVP23B, ZBBX, MELK, CUX1, ALG6,
SUPV3L1, KLHL4, PPFIA3, ZNF81, CCSAP, ACTR10, ZNF707, REX1BD, C1QBP, ARFIP2, SV2B, USP27X, AATF, GALNTL6, TXNRD1, SCNM1, DOK6, CD99P1, CCL2, LOC145783, GADL1, THRB, BST2, EIF2B3, DDX52,
SHISA2, PRXL2C, SOD3, TIGD1, ZNF451, GNL2, RIN3, MAB21L3, EIF3I, PGM2L1, LINC02875, GUSBP2, GDAP1, CBLN1, ZNF579, LOC100268168, LOC148709, SSR2, RAD54B, FAM3A, MBLAC2, COG1, PLCB1, CCDC144BP, OSCP1,
STARD10, CHKB, KCTD21, RIDA, ALDH5A1, TSEN15, CDK20, TMEM168, MIR641, LAX1, ODAD4, SNF8, PHF7, KMT5A, MICOS10, VWA5A, LYRM2, EXOC3-AS1, FAM220A, AHI1, CFAP90, COPS5, DAPL1, RIPK4, OBI1,
LOC645513, PNO1, ECSIT, SREK1, ITSN2, ANAPC15, LGMN, XPR1, CEBPA, C17orf75, CPSF7, ANKRD13D, UBL5, CRACR2A, CCDC77, RDH14, SHISA4, TRABD, KBTBD11, UBALD1, PAH, MIR1469, RXFP3, ING4, EPC2,
LOC728024, TNFSF12, TAF6L, SGTB, SCRT2, DENND5A, MRPL47, SEPTIN7P9, ANKRD18DP, NOSIP, MKI67, YPEL3, LAMA3, SNRPD2, EYA1, DPP6, ZKSCAN2, XRCC6, ATP23, SLC38A7, CDC16, ZNF358, GON7, MEGF10, NEFL,
SAMM50, BORCS8-MEF2B, MTMR10, PSMG3, TBK1, SNHG8, GLS2, B9D2, IRGQ, MIR3656, RPL35, FANCE, TBC1D32, PAFAH2, FAM24B-CUZD1, APBB2, WASF2, PGAP3, LOC148413, EXOSC1, SNORA21, KCNN4, DNASE1L1, DNMT3A, ANKRD49,
IKBKB, PDE8B, CXorf58, TRAPPC1, SH3GL3, CCDC149, ZNF674, NAT8B, FBXO30, WASHC3, COL8A1, MARCO, PUS3, RANBP10, ZNF845, POLR3G, CNEP1R1, ARRDC1-AS1, ZNF398, PRR5, PFKFB4, RUVBL2, PPFIBP2, LOC100133091, NLK,
ACER2, UTS2B, PPAN, CCDC82, ZNF23, MRI1, ZNF414, PICK1, MAU2, ATRAID, SNAPIN, DHODH, MAP3K6, NUDT11, CEBPZ, ILDR2, TLR3, RNF180, FBXO48, SOX5, EMBP1, USP4, WFDC2, ZNF473, UBE2C,
VIPR2, YJU2B, WFDC3, FLJ36777, WDR55, IGSF9, RPP25L, ZNF611, SLC71A3P, DMAC1, SNRPD1, FAAH2, SYNGR2, CANX, LDHD, HPGD, RCC1L, HPRT1, GRAMD1C, PLA2R1, STK26, FAM174A, RFX8, CADM4, BROX,
POP4, MIR1470, RAB20, S100A4, BAP1, SPTSSB, CCDC47, SLC26A2, NENF, TAF13, GET1, TMEM216, MAN2C1, ACTR5, ZNF503-AS1, NUDT8, ERCC3, MRPS17, NAA38, ZNF57, UFM1, PILRB, CUTA, TMEM170B, PITHD1,
SLC25A5-AS1, STK36, PIMREG, NUFIP1, SLC25A19, BRME1, DDX42, IRF2, ATAD3A, METTL18, MKKS, VPS53, CENPE, RPL7L1, UBXN11, PHETA1, DPM3, GPC5, SUGT1, FAM234A, SSU72, SLC25A46, PYCR1, MTHFS, ZDHHC8,
KCNAB2, RBM42, LRRCC1, UCHL3, G0S2, RABIF, DHX29, GTF3C6, TFAP2C, NAA50, ZNF624, TTLL13, SDHAP3, GDF5, SRXN1, KAT6B, HCG11, KIAA1614, PCBD1, ARL3, CDKN2A, SPAG5, PPWD1, SNORD50A, ANKLE2,
H1-10, MFN1, CEP170B, PIGM, SRP72, SMG6, CARMIL3, DAW1, ADAT3, ARL6, PLBD2, SYT15, TAB3, KCNJ5-AS1, INAFM1, TXN2, USE1, PITX3, ULBP1, GJC3, VPS28, B4GALT6, PHF1, CWF19L1, HSP90AA1,
PCDHB14, PHKA1, PPP1R13L, LOC100129917, ZBTB6, ZMYM2, CCDC92, TMEM160, NDUFB7, ZKSCAN8, ZDHHC1, SNX29, HERC6, PRRG4, TTLL12, MCPH1, SP5, TUBGCP5, COPG1, TP53TG1, TMPPE, IP6K1, NEK10, KIRREL3, KCTD14,
MTRF1, SUPT20H, ANKLE1, GEN1, AMER2, SLC4A11, RTL5, KRIT1, SAP30BP, FCMR, DACT1, SDHAP1, MATCAP2, SHROOM4, RDH13, ZNF114, ASH2L, RHOD, KIZ, SMC1B, NDUFAF8, SNORD104, SNAI3, RBM12B-AS1, RAD52,
KRABD3, SLC25A18, METTL2B, YAE1, MRPL13, PRELID3A, SMARCD1, NOLC1, CDKL1, UBE4A, C15orf40, ZDHHC16, LOXL4, PRDM5, LAT2, GPALPP1, IFTAP, CASC3, ROGDI, TMEM108, HYKK, SNORD28, TIPRL, PASK, EIF2AK2,
PNMA2, CRPPA, ORC4, FAHD2A, ZNF513, ZRANB3, GPR3, VCPKMT, MYO19, SNORD50B, RTTN, LOC728084, ARID5B, ZFP90, H2AC15, ZC2HC1A, MTERF1, NKAIN2, KIRREL2, TP53BP1, PHAF1, SMPD3, CDC37L1, OAS1, CSNK1G2,
TPMT, MRPL54, MAK16, ESS2, RGS17, CCNE2, DCAF11, PTCD1, TRMT6, SP140L, DUSP12, MAGEF1, MICAL1, C11orf65, PIK3R5, ZFPL1, SKA1, TNK1, CTXN2, RHOBTB3, EIF2S3, CDCA4, MAP9, RABL2A, HGS,
LOC339807, REV1, ASCC2, TCEAL4, TSNAX-DISC1, CEMIP, SSR4, PADI2, NTHL1, INTS14, ZNF702P, TOX2, ZNF789, HMGCR, NDUFS2, EFR3B, AARD, EGR3, CHRDL2, VPS18, TGIF1, ZNF43, ZNF425, PYHIN1, IFITM2,
CENPH, KRABD1, SOX30, TMEM41B, MARCHF1, POLM, BCAS4, PC, COX16, ATE1, EXD3, TOPBP1, PBLD, DDX59, LOC344967, MIR152, PTPN23, TOMM40, MRPS27, WDSUB1, ARAP1, ULBP3, ST6GALNAC2, DENND6B, SMIM11,
AIDA, ZNF446, PLK4, TSPAN9, NYAP1, LOC100652768, C12orf60, POMT1, C1orf174, SLAIN1, SLC7A6OS, DHX40, SRCAP, LIN9, MIRLET7I, CNOT11, HMMR, DPEP2, RAP1GDS1, CFAP263, UQCRC2, SIX3, LRFN3, BTBD9, EMC3,
USP31, LOC100287015, SMCO4, LYRM4, MIR4453HG, RASL10B, TMEM68, TTLL1, PAFAH1B3, DTWD2, TMEM8B, CHST2, CLCN7, APOO, NPM2, DLST, DCAF15, MTX1, ABT1, LRRC4, TVP23C, DUSP28, TIMM13, ZNF879, LOC100506469,
ANKEF1, GPN1, GPN3, ZNF146, NMNAT1, TMEM158, ELOVL3, NOP14, APEX2, ZNF670-ZNF695, KDM5D, DZIP3, RFC3, BOLL, TIAM1, DNAJC18, GLDC, ALX1, NTAN1, DHX34, PLAAT5, ELAVL2, CNTN4, DKC1, POLQ,
PLEKHM3, SURF2, SLC38A12, MICALL1, TSLIG3A, MTMR11, PLD3, SLC2A6, PHLDB2, KLC1, DHX38, CTNS, GINS3, LRP10, SLC16A6, RWDD2A, SPATA24, PCCA, SF3B5, ALDH18A1, CCDC152, SDHD, AXDND1, NIT2, GOLT1A,
C2CD3, PCBP1, SCAMP4, DRC2, PCDHA6, OGG1, ZNF510, CDKL5, PGLS, CCDC198, GNE, SEPHS1, CXCL5, NDUFV1, FRA10AC1, CDK10, RECQL5, DNAJC10, FLII, ZNF75D, ATXN1, EMSY, SNX15, LDOC1, XDH,
ZNF788P, IDO1, ATP8A1, ZFPM2, PTCD2, APBA1, BICD2, ANKRD20A5P, CHTF18, TRIM23, ACAD8, SMIM20, RAP1GAP2, ZNF135, PTRH1, TSPAN17, MIR3175, SUV39H1, NT5DC1, CCDC83, DOCK9, LIPA, SACK1B, SLFN13, YJU2,
H2AC25, SYBU, ZCCHC4, MFSD12, GNAI3, CHMP2B, LOC644838, PURG, ULBP2, CDKAL1, MCTS2, FA2H, CGGBP1, CLIP4, PPP1R7, LACTB, CFAP43, UBLCP1, MIR4708, BCL2L11, PMS2P1, JRK, PHB1, SCLY, PEX13,
CRACDL, PIGX, G6PD, MTBP, PCDH9, SLC38A9, DPH5, CKAP5, TMEM106A, RIOK2, CDK19, TSN, ZNF653, DZANK1, RPS6KA2, JMJD7, MPHOSPH10, USP37, TLDC2, RCAN1, PRMT9, PDAP1, SLC26A1, RRN3P3, MVD,
CROT, TMX4, GTF2H3, FBXO4, BCKDK, NXT1, STXBP4, KCNIP4, COPS9, ADNP, TTC14, PTPRM, CBY1, PTGES, SHROOM3, IFT38, SENP1, LRGUK, NR3C1, GRTP1, CCN3, AAGAB, RNASEL, MMUT, RSPRY1,
ILF3, DNAJC14, AKR1B1, LIG1, PRMT3, CCT7, USP46, ZNF331, SLMAP, SLC34A2, OIP5, LOC648987, N4BP2, FRAS1, TFPI2, ACVR1C, GPAT3, MAP3K12, ENKD1, RGS9BP, ZFAT, ULK4, GLRB, DCTN5, ALDOA,
MIR4738, SDSL, TMEM128, AKT1S1, PDE4A, MXRA8, GYS1, ZNG1E, AMACR, LOC100131691, PRPF18, LOC728613, RPL23AP82, WDR37, BMS1P4, NSMF, LRRC3B, SREBF2, PLGRKT, ATP5MC3, SLC52A3, MET, STPG2, EPHA1, KRABD4,
DENND1C, ARID3A, RAB29, ACADSB, LMF2, RBM10, COA4, NRG4, SREK1IP1, SLC30A9, LYSMD2, EP400P1, EFCAB13, MICOS10-NBL1, TPST2, MSH3, CRELD2, PCDHB6, TBCB, TMEM161A, CFAP36, ZNF367, LMBR1, CNOT6, ESPL1,
CMTM6, ACOT12, BCAS3, CCDC85B, EEFSEC, FAS-AS1, SNX1, LINC00426, FBXO47, PNRC2, METTL2A, DENND2C, INTS8, PLCE1, MIR636, FDXR, ICA1L, MMAB, GLDN, SAP30, NEUROD1, NELFCD, GAN, ITGB1BP1, LY6S-AS1,
CMC2, TPRKB, BRCA2, BCCIP, BZW2, RFT1, ARMH1, DERL2, BRD9, MYPOP, IFT27, OLFM1, BIK, PDSS2, FRG1, PHYHIPL, HMGN2, CYP2U1, TOMM5, FOXO4, PRSS35, CDK5RAP2, STC1, EFEMP2, KANK3,
PTPN7, SNORA14B, ZNF589, PERP, RMND5A, SGO1, POMT2, BOC, CYP2S1, LOC642852, LPCAT4, RFX6, EPHB6, RPS25, CTSF, MIR3131, SERPINH1, AMER1, SLC9A3-OT1, FNDC4, BBS5, CYP4V2, MTFR1L, NHP2, SPIN2B,
RAB3A, APAF1, C6orf118, AURKB, TBC1D1, ZNF28, RRP7A, ALG12, L3MBTL1, HPF1, LINC02913, TUBBP5, KLKB1, DNM3, DNAJC27-AS1, R3HCC1, PDCD10, RALGAPB, CA2, MLC1, CHCHD2, PSMD2, FAP, RAB36, BANF1,
IAH1, HS3ST3B1, PHF20L1, CENPBD1P, VCF1, FAM151B, VWA1, MCCC1, SLC30A7, FCAMR, LOC643542, CNPY1, IGF1R, ALDH1L1, MPC1, MEAK7, KIAA0930, CHAF1B, FAM24B, AIMP2, AP4S1, TIMM10, NUP205, ERICH6, WDR62,
NYNRIN, COL25A1, SRSF9, DAPK1, RPP38-DT, ISY1-RAB43, LOC728743, STRBP, ARFGAP1, ANKRD36, KRTCAP2, AFG1L, NIPSNAP1, MAPKAPK5-AS1, SPOUT1, CKAP2, NEK4, PCIF1, LSM5, DMD, CEP104, TMEM97, LOC399815, SNORD54, GABRG1,
MEST, CABLES2, SNAP91, KCTD19, ADGRF3, TBR1, PIGW, ZNF808, KLHDC10, RNU4ATAC, EP400, MRPL20, PDE1A, PTPA, TMEM9B, LOC643387, CAPG, TMEM161B, ZBED6, GINS1, HTR1E, BTBD7, DKK1, PLPPR4, MIA2,
LOC100630923, INPP5K, CPSF4, SETDB1, VIT, MED6, UROS, SURF1, DNHD1, SNPH, PLAG1, EID3, LYRM9, OST4, PMS2P5, NHLRC2, ENPP1, SNORD27, RFTN2, HPS5, TNFSF9, KCNJ11, TMEM169, EVI5L, HLA-H,
MMP15, KLHL36, CFAP210, UBXN8, B3GALT2, ALKBH6, PAPSS2, HDAC11, EXOSC5, KLHL25, MAGEH1, DFFB, PPP2R3B, TRIM36, ZNF524, LRRC36, KCTD18, HDGFL3, MYLK, RAET1K, HMSD, SLC7A11, C1orf53, TIPIN, ZNF547,
NUB1, PCDHGC4, PGAP6, DLX5, GTF2F1, LOC339803, LRAT, ARHGDIA, ZBTB17, PNMA8A, TMEM208, GAS2L3, CSTPP1, AKAP7, DSCC1, AGBL2, MIR146B, PRR7, C8orf82, STAM, HAS1, KIF7, MYZAP, CMC1, CENPM,
SECISBP2, EIF1AY, LOC728752, SCARF2, C16orf54, EFCAB11, TATDN3, NUP214, SEH1L, PLAAT1, METTL26, PLD1, DNAH10, MTG2, MST1, DNAAF19, CCDC57, PHF6, GALNT11, KAT2A, GTF3C3, SON, MCOLN2, SLC25A33, STK32A,
HTR7, GABRA4, KCTD17, SLC35D4, ZNF799, NLRX1, ADK, RABEPK, ASCC1, HSD17B12, NUBP2, SERGEF, DHX35, NDUFS5, SERHL2, DDX19A, FBH1, RPL39L, NUP43, GOLGB1, LRP1B, ATP6V1F, CITED1, STAG3L4, PMF1-BGLAP,
TCEAL3, STX8, RNF6, WHAMMP3, GNAL, PGAM5, CPSF3, ANKRD36B, DPY19L2P2, DLG2, MIR192, H2BC18, NMD3, MAP2K2, C21orf58, RIPK3, ENO4, CCT5, BTNL8, MED12L, ZC3H15, EIF4E2, MTA3, WNK2, CENPB,
EDEM1, SNX32, PEX11G, PNPO, ABL2, ACIN1, SYS1, SNORA9, SGCD, ZNF250, SLC38A6, CTNNA3, MIS18A, REEP2, ERO1B, IFT70A, ZNF738, AOX1, SAMD1, E2F5, SIRT5, JMJD7-PLA2G4B, PEX16, VMA22, RNF144A,
PRIM2, ZNF138, PLXNA3, BBOF1, TIMP4, GOLGA1, THG1L, IFT20, ZNF836, RAD21L1, LAMC2, SLC47A1, CEP192, LIPH, CHORDC1, DHFR2, IDH3G, CIT, CCDC150, GTSE1-DT, LHFPL1, SOWAHA, USP2, FANK1, BLVRB,
SUMO1, NOA1, MIR3655, KLHL12, FXYD5, JMJD4, NAXE, KIF21A, SIPA1L3, CRYBG1, TSR3, LINC02716, TXNRD2, FNDC11, CCAR1, RABL2B, GPR83, ELP5, BRF1, SLC1A4, MRPL18, TAF9, DAGLB, LOC100289361, XRN2,
PLCXD1, PTMA, AMZ2, ANKRD42, THAP10, CYP2R1, ZNF660, SHISAL2A, SLC17A7, GADD45G, PSEN1, DERL3, ZP3, DMAC2, ORC1, LOC100499489, PDCL3, COQ7, M6PR, PNKP, DBI, RMI2, DPH3, SLC22A4, HLX,
SARM1, DORIP1, DDX60L, DTX3L, QARS, IVD, ALAS1, DBF4B, TEDC2, RHOV, TBL3, SLC18B1, NCAPG2, TSR2, ZFYVE27, KCTD5, TMEM120A, SGSH, ANKMY2, MAP1A, ZNF432, TARS1, MIR4519, MICU3, KIF14,
SNHG12, TMEM234, ERBIN, CENPK, MALSU1, MRPS15, SMIM29, NOXA1, CLGN, AAMDC, CEP72, LOC100506474, CLIP1, NDUFAF7, ZNF585B, ZNF337, BUD31, RPL28, MCRIP1, DPY19L2P4, ATG2B, RAI14, RHNO1, SCN3B, NME4,
LSR, SRRM1, CHMP5, CCDC138, PAN3-AS1, ME3, WDR75, RPAP2, MIPEP, NICOL1, ME2, SLC39A8, SLC7A6, MTMR2, ECI1, CREBL2, PARPBP, STYX, ZNF14, AKR7A2, ACY1, CCDC121, LOC441242, C14orf132, TMTC4,
NEURL1, FAAP24, PABPC1L, RIOK1, KHDC1, CHMP1A, CEP126, SNORD65, VKORC1, MIR3153, CDIP1, ZNF467, RFWD3, COCH, H2BC26, HSPA9, RPIA, FDX2, RBMX2, ADAM9, ZNF224, CHIC1, GLB1L2, PCBD2, TSEN2,
DHRS12, ARID4B, NAPG, NOL7, DMC1, CABYR, TBC1D16, ZMYM4, BICRAL, ENGASE, PCDH19, ZGPAT, ARL2-SNX15, ST20-AS1, GMPR2, ZNF747, ALG5, ABCE1, PRR5-ARHGAP8, ZNF257, CFAP70, ASF1A, POLI, CSTF1, ASB7,
TRPT1, YIPF4, HHIPL1, SOWAHB, RBFA, BATF, CLEC10A, SMC1A, TM2D1, ABCC13, ATP5ME, HEMK2, ZRANB2-AS1, TPTE2P1, POLR3E, PTPN18, VPS26B, APOBEC3B, BPHL, ZNF717, SLC6A4, PPIL2, TAB1, SPTLC1, SLC12A8

Gene list: H3K4me3_Duodenum Smooth Muscle
